cellular response to amino acid stimulus
Candida parapsilosis CDC317, Gene Ontology annotations

Any process that results in a change in state or activity of a cell (in terms of movement, secretion, enzyme production, gene expression, etc.) as a result of an amino acid stimulus. An amino acid is a carboxylic acids containing one or more amino groups.

Identifier: GO:0071230
Synonyms: cellular response to amino acid
Parent terms: is a response to amino acid; is a cellular response to acid chemical
Aspect: biological process
Evidence codes: IEA electronic annotation

Genes annotated directly (1):
- CPAR2_212950 (uncharacterized protein): acts upstream of or within, IEA
